# primitive neuroectodermal tumor cell

Organism: Homo sapiens
Source: Harmonizome dataset TISSUES Text-mining Tissue Protein Expression Evidence Scores
Set type: tissue
Association: protein-tissue associations from automated text-mining of biomedical literature
Measurement: association by text-mining

One of a remarkable group of tumors that originate in cells from the primitive neural crest and share the same reciprocal translocation between chromosomes 11 and 22 and the same patterns of biochemical and oncogene expression. Some primitive neuroectodermal tumors (PNETs) occur in the brain while others (the peripheral PNETs) occur in sites outside the brain such as in the extremities, pelvis, and the chest wall. (BRENDA Tissue and Enzyme Source Ontology, BTO_0004258)

Genes (80):
EWSR1, GAB1, TPCN1, HOXC6, RET, HOXB3, PCCA, FLI1, HOXB4, CFLAR, ETS2, GCGR, GLYCTK, FGFR1, LRATD2, NSMCE2, GDNF, MIR186, S100A4, MMP10, MAPK1, PI3, RASSF1, PPP1R12A, CD177,
TRIB1, KIF1A, INSR, SPARC, VIPR2, SCG2, KIF1B, MAP4, LGALS4, GRB2, DNMT3B, NDUFB9, MTSS1, PTPN3, PDGFC, CGB7, CGB5, RB1, DMBT1, CGB3, CGB8, FGFR2, EIF2AK3, IGF1R, FGF2,
MMP13, TNFSF10, VEGFB, DDX19B, CHGB, DCXR, VIPR1, MAP1B, SFRP1, NEFM, ENO2, FHIT, CHGA, TP53, TNIP1, NEFH, PIDD1, NFIC, NFIX, NGF, NRG1, CDKN2A, CASP8, FADD, IGFBP2,
CTNNB1, GLI1, FOS, TGFB3, PDPN
